hydrogen-exporting ATPase activity, phosphorylative mechanism (GO:0008553)
Danio rerio, FishEnrichr library GO Molecular Function 2018

Set type: genes annotated to a Gene Ontology molecular function

Genes (11):
- atp6v1c1b (ATPase H+ transporting V1 subunit C1b)
- si:dkey-28b4
- atp6v1c2 (ATPase H+ transporting V1 subunit C2)
- atp2a3 (ATPase sarcoplasmic/endoplasmic reticulum Ca2+ transporting 3)
- atp2a1 (ATPase sarcoplasmic/endoplasmic reticulum Ca2+ transporting 1)
- atp6v1c1a (ATPase H+ transporting V1 subunit C1a)
- atp6v0d1 (ATPase H+ transporting V0 subunit d1)
- atp2c1 (ATPase secretory pathway Ca2+ transporting 1)
- atp2a1l (ATPase sarcoplasmic/endoplasmic reticulum Ca2+ transporting 1, like)
- atp2a2a (ATPase sarcoplasmic/endoplasmic reticulum Ca2+ transporting 2a)
- atp2a2b (ATPase sarcoplasmic/endoplasmic reticulum Ca2+ transporting 2b)
